microRNA set: GCAT
Species: Homo sapiens
Database: miEAA, miRTarBase mature

microRNAs (1):
hsa-miR-93-3p
